# anatomical structure homeostasis (GO:0060249)

Organism: Drosophila melanogaster
Source: FlyEnrichr library GO Biological Process 2018
Set type: genes annotated to a Gene Ontology biological process

Genes (29):
- cav (caravaggio)
- CG46339 (uncharacterized protein)
- chico (chico)
- EndoGI (Endonuclease G inhibitor)
- Hmr (Hybrid male rescue)
- Ilp2 (Insulin-like peptide 2)
- InR (Insulin-like receptor)
- Irbp (Inverted repeat-binding protein)
- JIL-1 (JIL-1 kinase)
- Ku80 (Ku80)
- Lhr (Lethal hybrid rescue)
- mei-41 (meiotic 41)
- mre11 (meiotic recombination 11)
- Mt2 (Methyltransferase 2)
- Mgtor (Megator)
- mus304 (mutagen-sensitive 304)
- N (Notch)
- Nap1 (Nucleosome assembly protein 1)
- nbs (nbs)
- Ote (Otefin)
- rad50 (rad50)
- RanBPM (Ran-binding protein M)
- Rif1 (Rap1 interacting factor 1)
- RPA1 (Replication protein A1)
- shv (shriveled)
- Su(var)205 (Suppressor of variegation 205)
- tai (taiman)
- tefu (telomere fusion)
- ver (verrocchio)
